Organism: Homo sapiens
Source: ChEA3 tissue library, adipose
Content: genes co-expressed with the factor in samples of this tissue

Co-expressed genes (300):
UBE2C, ASF1B, CCNB2, FOXM1, TPX2, TYMS, PTTG1, KIF20A, GTSE1, RIBC2, TOP2A, E2F8, GBX2, KIF4A, CDC25C, E2F1, CDCA5, SACK1D, KIFC1, PLK1, MCM4, CENPM, NCAPD2, CDCA8, CDC6,
MELK, TK1, CDT1, TCF19, MKI67, TROAP, MCM2, PBK, HMMR, KIF2C, RAD54L, SPAG5, DTL, LMNB1, PRC1, DEPDC1B, ANLN, CCNB1, FANCI, HJURP, UBE2T, KPNA2, CENPA, TRIP13, CENPU,
RMI2, RRM2, TACC3, CDK1, ORC1, GPR19, ATAD2, PRR11, KIF11, TUBB, GINS2, CKAP2L, AURKA, DIAPH3, ESPL1, NUSAP1, BUB1, PIMREG, NCAPD3, FANCA, ZWINT, KIF23, KIF15, PKMYT1, NEK2,
HASPIN, TIMELESS, CDC20, SKA3, CEP55, APOBEC3B, PLK4, MCM5, POLA2, ELOVL2, NEIL3, RFC2, CDC45, CENPH, ERCC6L, ZNF488, PKM, TTK, C1QL4, FEN1, RAD51AP1, NUF2, GINS1, DLGAP5, DEPDC1,
TEX15, BLM, NCAPG, FBXO5, PCNA, CSE1L, CDCA7, DYNC2I2, INCENP, RUMY3, KIF18B, ENO1, RFC5, CENPO, RAD51, CCNA2, POLE2, TEDC2, LMNB2, PHF19, CENPF, PSRC1, C1QL1, ACRV1, NCAPG2,
EME1, CENPK, ZNF367, WDHD1, DNMT1, MCM10, CDCA4, CDCA2, FANCG, DDIAS, ACTB, KIF22, MCM6, RDM1, GAPDH, HOXD11, TMSB15A, KIF18A, JPT2, STMN1, TICRR, RACGAP1, KIF24, ZWILCH, KIF14,
RUMY2, MCM7, ZNF887P, RRM1, POC1A, RFWD3, MTFR2, SMIM45, PRIM1, RP11-57B24.1, CCNE2, CDC25A, EXO1, MCM3, BUB1B, SMC4, RECQL4, SHCBP1, ESX1, ZNF732, CKS2, NCAPH, MAD2L1, NRM, GMNN,
FAM81A, UBA52P6, CKAP2, ATP5MC1P4, CDC7, NEFH, CKAP5, FTLP12, TP73, CENPE, FOXRED2, WRAP53, RP11-564D11.3, HOXD10, RAD54B, LIG1, CEP72, CTD-2116N17.1, HPDL, CERS1, TUBA1B, RUMY4, HS3ST6, PARPBP, HMGB3,
MGAT5B, UBE2S, GAPDHP14, SYNGR3, MEIOB, FAM169A, NSD2, CLSPN, MDK, MCIDAS, DLK2, CCNA1, POLA1, MYPN, CIP2A, DHDH, CIT, MND1, ARHGAP11A, UHRF1, ACOT7, CENPS-CORT, NPPB, SPANXC, ADRA1D,
RXFP3, TFDP1, CDK2, RBL1, SPANXB1, FBXO43, TMPO, KNSTRN, CDKN3, ECT2, TGM2, KIF20B, GPRIN1, SPANXA1, SPANXA2, KNL1, SMC2, DBF4, TCOF1, POLQ, AC243687.1, CAB39P1, ESCO2, CALR, SPANXD,
STIP1, BORA, TUBB4B, SPMIP9, BRIP1, TUBG1, COLEC10, TUBA3C, GBX1, AC006011.4, SAPCD2, TAF7L, ITGA3, FAM111B, DSN1, KRT18, RHOBTB3, H2AZ1, SLBP, SSRP1, E2F7, MLNR, NPBWR1, GANAB, EFTUD2,
THOC3, NDC80, RNASEH2A, CT47A7, SYCE2, AC006987.5, CDCA7L, RP11-114H23.3, C21orf58, TEX19, SHISA8, F12, E2F2, TUBA1C, L1CAM, NECTIN1, PAFAH1B3, DLL3, TPI1, HDGF, NACAD, GPR3, CCNF, DNER, MIS18A

Transcription factor: MYBL2 (MYB proto-oncogene like 2)
